Goblet Cell Airway Epithelium Human
Homo sapiens, Enrichr library CellMarker 2024

Set type: marker genes of a cell type
Resource: http://bio-bigdata.hrbmu.edu.cn/CellMarker/

Genes (9):
- GP2 (glycoprotein 2)
- MSMB (microseminoprotein beta)
- MUC5AC (mucin 5AC, oligomeric mucus/gel-forming)
- MUC5B (mucin 5B, oligomeric mucus/gel-forming)
- SCGB3A1 (secretoglobin family 3A member 1)
- SLPI (secretory leukocyte peptidase inhibitor)
- SPDEF (SAM pointed domain containing ETS transcription factor)
- TFF3 (trefoil factor 3)
- WFDC2 (WAP four-disulfide core domain 2)
